Organism: Homo sapiens
Source: DisGeNET, all sources
Class: Disease or Syndrome

Score below 0.1, mostly text-mined (74):
- IL6 (interleukin 6)
- CRP (C-reactive protein)
- HLA-B (major histocompatibility complex, class I, B)
- TNF (tumor necrosis factor)
- IL10 (interleukin 10)
- IL18 (interleukin 18)
- TRAF6 (TNF receptor associated factor 6)
- ATF7IP (activating transcription factor 7 interacting protein)
- HAMP (hepcidin antimicrobial peptide)
- IL17F (interleukin 17F)
- COPD (Pulmonary disease, chronic obstructive, severe early-onset)
- ADRB2 (adrenoceptor beta 2)
- ANXA1 (annexin A1)
- CD40 (CD40 molecule)
- CD44 (CD44 molecule (IN blood group))
- CD47 (CD47 molecule)
- CCR6 (C-C motif chemokine receptor 6)
- CCR7 (C-C motif chemokine receptor 7)
- CX3CR1 (C-X3-C motif chemokine receptor 1)
- ETS2 (ETS proto-oncogene 2, transcription factor)
- FN1 (fibronectin 1)
- CXCL1 (C-X-C motif chemokine ligand 1)
- HIF1A (hypoxia inducible factor 1 subunit alpha)
- HMGB1 (high mobility group box 1)
- HSD11B1 (hydroxysteroid 11-beta dehydrogenase 1)
- CCN1 (cellular communication network factor 1)
- IL1B (interleukin 1 beta)
- IL4 (interleukin 4)
- CXCR2 (C-X-C motif chemokine receptor 2)
- IL17A (interleukin 17A)
- LEP (leptin)
- MPO (myeloperoxidase)
- NOS2 (nitric oxide synthase 2)
- PIK3CA (phosphatidylinositol-4,5-bisphosphate 3-kinase catalytic subunit alpha)
- PIK3CB (phosphatidylinositol-4,5-bisphosphate 3-kinase catalytic subunit beta)
- PIK3CD (phosphatidylinositol-4,5-bisphosphate 3-kinase catalytic subunit delta)
- PIK3CG (phosphatidylinositol-4,5-bisphosphate 3-kinase catalytic subunit gamma)
- PLG (plasminogen)
- PROC (protein C, inactivator of coagulation factors Va and VIIIa)
- PTPN6 (protein tyrosine phosphatase non-receptor type 6)
- REN (renin)
- CX3CL1 (C-X3-C motif chemokine ligand 1)
- SELE (selectin E)
- STAT3 (signal transducer and activator of transcription 3)
- TLR4 (toll like receptor 4)
- TP53 (tumor protein p53)
- TWIST1 (twist family bHLH transcription factor 1)
- VEGFA (vascular endothelial growth factor A)
- SLC7A5 (solute carrier family 7 member 5)
- RIPK1 (receptor interacting serine/threonine kinase 1)
- PROM1 (prominin 1)
- SPHK1 (sphingosine kinase 1)
- MAGI1 (membrane associated guanylate kinase, WW and PDZ domain containing 1)
- IL32 (interleukin 32)
- GDF15 (growth differentiation factor 15)
- CXCL13 (C-X-C motif chemokine ligand 13)
- TREX1 (three prime repair exonuclease 1)
- PTGR1 (prostaglandin reductase 1)
- NCSTN (nicastrin)
- SMUG1 (single-strand-selective monofunctional uracil-DNA glycosylase 1)
- ACAD8 (acyl-CoA dehydrogenase family member 8)
- IL22 (interleukin 22)
- TLR9 (toll like receptor 9)
- NOD2 (nucleotide binding oligomerization domain containing 2)
- CARD14 (caspase recruitment domain family member 14)
- HAVCR2 (hepatitis A virus cellular receptor 2)
- FOXQ1 (forkhead box Q1)
- NLRP3 (NLR family pyrin domain containing 3)
- IL23R (interleukin 23 receptor)
- ENHO (energy homeostasis associated)
- MIR150 (microRNA 150)
- MIR29A (microRNA 29a)
- CAPN14 (calpain 14)
- MIR522 (microRNA 522)

Disease: Chronic inflammatory disorder
UMLS: C1290886
